Organism: Mus musculus
Source: MSigDB 2026.2.Mm, Mammalian Phenotype Ontology

Members (7):
- Cib2 (calcium and integrin binding family member 2)
- Igf1r (insulin-like growth factor I receptor)
- Grxcr1 (glutaredoxin, cysteine rich 1)
- Pcdh15 (protocadherin 15)
- Mkks (McKusick-Kaufman syndrome)
- Osbpl2 (oxysterol binding protein-like 2)
- Cdh23 (cadherin related 23 (otocadherin))

Set: MP_ABNORMAL_INNER_HAIR_CELL_KINOCILIUM_MORPHOLOGY
any structural anomaly of the nonmotile primary cilium that is found at the apical surface of inner hair cells
Exact source: MP:0011061
